Organism: Caenorhabditis elegans
Source: WormEnrichr library Phenotypes WormBase 2018
Set type: genes associated with a phenotype

Genes (65):
- unc-119 (Protein unc-119)
- xbx-1 (Cytoplasmic dynein 2 light intermediate chain 1)
- tba-5 (Tubulin alpha chain)
- ZK637.18 (pseudo)
- H01G02.4 (BRCT domain-containing protein)
- bbs-1 (BBSome complex member BBS1)
- R31.2 (ANK_REP_REGION domain-containing protein;Ubiquitin-like domain-containing protein)
- che-12 (Crescerin-like protein che-12)
- unc-44 (AO66 ankyrin;Ankyrin-2;Trans-sialidase;UNC-44;ZU5 domain-containing protein)
- che-11 (WD_REPEATS_REGION domain-containing protein)
- cil-5
- bar-1 (Beta-catenin/armadillo-related protein 1)
- pros-1 (Homeobox protein prospero homolog 1)
- dyf-18 (Protein kinase domain-containing protein)
- osm-6 (Intraflagellar transport protein 52 C-terminal domain-containing protein)
- daf-19 (RFX-like transcription factor daf-19)
- hsf-1 (Heat shock transcription factor hsf-1)
- dyf-2 (WD repeat-containing protein dyf-2)
- dyf-9
- ift-74 (Intraflagellar transport protein 74 homolog)
- lin-35 (Retinoblastoma-like protein homolog lin-35)
- dyf-13 (Intraflagellar transport protein 56 homolog)
- Y37E3.26 (ncRNA)
- C18H9.13 (pseudo)
- lin-9 (Protein lin-9)
- dyf-5 (Serine/threonine-protein kinase dyf-5)
- dyf-3 (Clusterin-associated protein 1 homolog)
- tbb-4 (Tubulin beta-4 chain)
- osm-3 (Osmotic avoidance abnormal protein 3)
- ham-1 (Stork-head box protein ham-1)
- lit-1 (Serine/threonine kinase NLK)
- egl-27 (Egg-laying defective protein 27;GATA-type domain-containing protein)
- fig-1 (C6 domain-containing protein;ShKT domain-containing protein)
- nphp-4 (uncharacterized protein)
- dyf-11 (TRAF3-interacting protein 1)
- tcl-2 (T-cell defective protein 2)
- sys-1 (Beta-catenin homolog sys-1)
- wrm-1 (Armadillo repeat-containing protein wrm-1)
- dyf-17 (Verprolin)
- dyf-7 (Protein dyf-7)
- mec-8 (RRM domain-containing protein)
- apr-1 (Adenomatous polyposis coli protein;Adenomatous polyposis coli protein-related protein 1)
- moag-4 (Modifier of protein aggregation 4)
- mig-10 (Abnormal cell migration protein 10)
- dyf-1 (Tetratricopeptide repeat protein 30 homolog)
- arl-13 (ADP-ribosylation factor-like protein 13B)
- dyf-6 (Intraflagellar transport protein 46 homolog)
- che-3 (Cytoplasmic dynein 2 heavy chain 1)
- hyls-1 (Centriolar and ciliogenesis-associated protein hyls-1;Hydrolethalus syndrome protein 1 homolog)
- dyf-4 (Protein dyf-4)
- cbp-1 (Protein cbp-1)
- che-10 (Rootletin)
- che-2 (WD_REPEATS_REGION domain-containing protein)
- tba-9 (Tubulin alpha chain)
- daf-10 (Intraflagellar transport protein 122 homolog)
- lin-37 (uncharacterized protein)
- osm-5 (Intraflagellar transport protein 88 homolog)
- che-13 (Intraflagellar transport protein che-13)
- mec-1 (BPTI/Kunitz inhibitor domain-containing protein;CRE-MEC-1 protein;Papilin)
- che-14 (SSD domain-containing protein)
- unc-33 (Amidohydrolase-related domain-containing protein;Protein unc-33)
- osm-1 (Intraflagellar transport protein osm-1)
- daf-6 (SSD domain-containing protein)
- rnt-1 (Runt-related transcription factor rnt-1)
- sptf-1 (Specificity protein transcription factor 1)

Gene set: amphid phasmid morphology variant WBPhenotype:0000255
